microRNA set: GCUCUGU
Species: Gallus gallus
Database: miEAA, miRBase Seed family mature

microRNAs (1):
- gga-miR-1744-5p
